Organism: Homo sapiens
Source: Harmonizome dataset GeneSigDB Published Gene Signatures
Set type: PubMedID
Association: gene-PubMedID associations by PubMedID of publication reporting gene signature
Measurement: association by data aggregation

Genes (17):
- AREG (amphiregulin)
- BTN3A3 (butyrophilin subfamily 3 member A3)
- CD74 (CD74 molecule)
- EREG (epiregulin)
- FAS (Fas cell surface death receptor)
- GZMA (granzyme A)
- HLA-DMA (major histocompatibility complex, class II, DM alpha)
- HLA-DPA1 (major histocompatibility complex, class II, DP alpha 1)
- HLA-DRA (major histocompatibility complex, class II, DR alpha)
- HLA-DRB1 (major histocompatibility complex, class II, DR beta 1)
- KHDRBS3 (KH RNA binding domain containing, signal transduction associated 3)
- LCK (LCK proto-oncogene, Src family tyrosine kinase)
- NAPB (NSF attachment protein beta)
- PTGS2 (prostaglandin-endoperoxide synthase 2)
- SCML1 (Scm polycomb group protein like 1)
- SQLE (squalene epoxidase)
- TRGC2 (T cell receptor gamma constant 2)

Set: 20570135-Table2
Study: PMID:20570135
Link: http://genesigdb.org/genesigdb/signaturedetail.jsp?signatureId=20570135-Table2
